Schistocerca americana: curated Gene Ontology annotations
Source: UniProt-GOA
Evidence codes: IDA direct assay; TAS traceable author statement

gap junction channel activity (molecular function, GO:0005243)
- inx2 (Innexin inx2): enables, TAS PMID:10079517
- inx1 (Innexin inx1): enables, TAS PMID:10079517

gap junction (cellular component, GO:0005921)
- inx2: located in, IDA PMID:10079517
- inx1: located in, IDA PMID:10079517

plasma membrane (cellular component, GO:0005886)
- inx2: located in, IDA PMID:10079517
- inx1: located in, IDA PMID:10079517
